Organism: Homo sapiens
Source: Gene Ontology annotations
Aspect: biological process
Evidence codes: IEA electronic annotation; IMP mutant phenotype; ISS sequence or structural similarity

Genes annotated directly (3):
- SLC1A4 (solute carrier family 1 member 4): involved in, IMP (occurs in plasma membrane) PMID:26041762
- SLC38A2 (solute carrier family 38 member 2): involved in, ISS; IEA
- SLC38A5 (solute carrier family 38 member 5): involved in, ISS

GO term: L-serine import across plasma membrane
The directed movement of L-serine into a cell.
Identifier: GO:1903812
Synonyms: L-serine import into cell
Parent terms: is a L-serine transport; is a serine import across plasma membrane; is a L-alpha-amino acid transmembrane transport
